clathrin vesicle coat
Saccharomyces cerevisiae S288C, Gene Ontology annotations

A clathrin coat found on a vesicle.

Identifier: GO:0030125
Parent terms: is a clathrin coat; is a vesicle coat; part of clathrin-coated vesicle membrane
Child terms with annotated genes: clathrin coat of endocytic vesicle (4); clathrin coat of trans-Golgi network vesicle (8)
Aspect: cellular component
Evidence codes: IBA biological aspect of ancestor; IDA direct assay; TAS traceable author statement

Genes annotated directly (7):
- ENT5 (Ent5p): part of, IDA PMID:12483220; IBA
- CLC1 (clathrin light chain CLC1): part of, TAS PMID:9171338; IBA
- ENT4 (Ent4p): part of, IBA
- ENT2 (epsin): part of, IBA
- CHC1 (clathrin heavy chain): part of, TAS PMID:9171338
- ENT3 (Ent3p): part of, IDA PMID:12483220; IBA
- ENT1 (epsin): part of, IBA

Further genes annotated to more specific terms (9):
APL1, APL2, APL3, APL4, APM1, APM2, APM4, APS1, APS2
